GO term: chorismate mutase activity
Species: Candida parapsilosis CDC317
Database: Gene Ontology annotations
Description: Catalysis of the reaction: chorismate = prephenate.
Identifier: GO:0004106
Parent terms: is a intramolecular transferase activity
Aspect: molecular function
Evidence codes: IEA electronic annotation

Genes annotated directly (1):
- PHA2 (prephenate dehydratase): enables, IEA
